Organism: Candida dubliniensis CD36
Source: Gene Ontology annotations
Aspect: molecular function
Evidence codes: IEA electronic annotation

Genes annotated directly (1):
- GPD2 (Gpd2p): enables, IEA

GO term: glycerol-3-phosphate dehydrogenase [NAD(P)+] activity
Catalysis of the reaction: sn-glycerol 3-phosphate + NAD(P)+ = glycerone phosphate + NAD(P)H + H+.
Identifier: GO:0047952
Synonyms: glycerol phosphate dehydrogenase (nicotinamide adenine dinucleotide (phosphate)) activity; glycerol-3-phosphate dehydrogenase (NAD(P)+) activity
Parent terms: is a oxidoreductase activity, acting on the CH-OH group of donors, NAD or NADP as acceptor
